Organism: Homo sapiens
Source: Harmonizome dataset DisGeNET Gene-Disease Associations
Set type: disease
Association: gene-disease associations curated from genetic association studies
Measurement: genetic association by data aggregation from genome-wide association and other genetic association studies

Genes (91):
- ABL1 (ABL proto-oncogene 1, non-receptor tyrosine kinase)
- AICDA (activation induced cytidine deaminase)
- ARHGAP24 (Rho GTPase activating protein 24)
- ARID5B (AT-rich interaction domain 5B)
- ATN1 (atrophin 1)
- ATXN1 (ataxin 1)
- BCL2 (BCL2 apoptosis regulator)
- BCR (BCR activator of RhoGEF and GTPase)
- CCN2 (cellular communication network factor 2)
- CD19 (CD19 molecule)
- CD22 (CD22 molecule)
- CD34 (CD34 molecule)
- CD38 (CD38 molecule)
- CD6 (CD6 molecule)
- CD80 (CD80 molecule)
- CD86 (CD86 molecule)
- CDK4 (cyclin dependent kinase 4)
- CDK6 (cyclin dependent kinase 6)
- CDKN2A (cyclin dependent kinase inhibitor 2A)
- CEBPA (CCAAT enhancer binding protein alpha)
- CEBPE (CCAAT enhancer binding protein epsilon)
- CES1 (carboxylesterase 1)
- CFDP1 (chromatin remodeling protein CFDP1)
- CRLF2 (cytokine receptor like factor 2)
- CTLA4 (cytotoxic T-lymphocyte associated protein 4)
- CTTN (cortactin)
- CXCL12 (C-X-C motif chemokine ligand 12)
- DHFR (dihydrofolate reductase)
- EIF4G2 (eukaryotic translation initiation factor 4 gamma 2)
- EPOR (erythropoietin receptor)
- ETV6 (ETS variant transcription factor 6)
- FCN2 (ficolin 2)
- FOXP3 (forkhead box P3)
- FUT4 (fucosyltransferase 4)
- GEM (GTP binding protein overexpressed in skeletal muscle)
- GEMIN4 (gem nuclear organelle associated protein 4)
- HLF (HLF transcription factor, PAR bZIP family member)
- HMGB1 (high mobility group box 1)
- IGF2BP1 (insulin like growth factor 2 mRNA binding protein 1)
- IGF2BP3 (insulin like growth factor 2 mRNA binding protein 3)
- IGH (immunoglobulin heavy locus)
- IKZF1 (IKAROS family zinc finger 1)
- IL17D (interleukin 17D)
- IL2 (interleukin 2)
- IL23A (interleukin 23 subunit alpha)
- IL27 (interleukin 27)
- IL2RA (interleukin 2 receptor subunit alpha)
- IL37 (interleukin 37)
- IL3RA (interleukin 3 receptor subunit alpha)
- IRX3 (iroquois homeobox 3)
- ISG20 (interferon stimulated exonuclease gene 20)
- JAK2 (Janus kinase 2)
- JCHAIN (joining chain of multimeric IgA and IgM)
- KIR3DL1 (killer cell immunoglobulin like receptor, three Ig domains and long cytoplasmic tail 1)
- KMT2A (lysine methyltransferase 2A)
- LAG3 (lymphocyte activating 3)
- LIPA (lipase A, lysosomal acid type)
- LOC102723407 (immunoglobulin heavy variable 4-38-2-like)
- LOC102724971 (putative V-set and immunoglobulin domain-containing-like protein IGHV4OR15-8)
- MAPRE1 (microtubule associated protein RP/EB family member 1)
- MBL2 (mannose binding lectin 2)
- MME (membrane metalloendopeptidase)
- MMP9 (matrix metallopeptidase 9)
- MTOR (mechanistic target of rapamycin kinase)
- MYC (MYC proto-oncogene, bHLH transcription factor)
- MYDGF (myeloid derived growth factor)
- P2RY8 (P2Y receptor family member 8)
- PAX5 (paired box 5)
- PBX1 (PBX homeobox 1)
- PDGFRB (platelet derived growth factor receptor beta)
- PIK3CA (phosphatidylinositol-4,5-bisphosphate 3-kinase catalytic subunit alpha)
- PIK3CB (phosphatidylinositol-4,5-bisphosphate 3-kinase catalytic subunit beta)
- PIK3CD (phosphatidylinositol-4,5-bisphosphate 3-kinase catalytic subunit delta)
- PIK3CG (phosphatidylinositol-4,5-bisphosphate 3-kinase catalytic subunit gamma)
- PROM1 (prominin 1)
- PSMD2 (proteasome 26S subunit ubiquitin receptor, non-ATPase 2)
- RAB5C (RAB5C, member RAS oncogene family)
- RAG1 (recombination activating 1)
- RNF217 (ring finger protein 217)
- ROR1 (ROR family WNT receptor 1)
- RUNX1 (RUNX family transcription factor 1)
- S100A8 (S100 calcium binding protein A8)
- SET (SET nuclear proto-oncogene)
- SLC2A5 (solute carrier family 2 member 5)
- SLCO1A2 (solute carrier organic anion transporter family member 1A2)
- SMAD3 (SMAD family member 3)
- SPTBN1 (spectrin beta, non-erythrocytic 1)
- TNFRSF13C (TNF receptor superfamily member 13C)
- TP73 (tumor protein p73)
- VCP (valosin containing protein)
- ZNF695 (zinc finger protein 695)

Gene list: Childhood B Acute Lymphoblastic Leukemia
Link: https://www.disgenet.org/browser/0/1/0/C0279584
